Organism: Mus musculus
Source: miEAA, miRTarBase mature

microRNAs (1):
mmu-miR-335-5p

microRNA set: Tigar
